pyrimidine ribonucleotide binding
Rattus norvegicus, Gene Ontology annotations

Binding to a pyrimidine ribonucleotide, any compound consisting of a pyrimidine ribonucleoside that is esterified with (ortho)phosphate or an oligophosphate at any hydroxyl group on the ribose moiety.

Identifier: GO:0032557
Parent terms: is a pyrimidine nucleotide binding; is a ribonucleotide binding
Child terms with annotated genes: UTP binding (3); CTP binding (2)
Aspect: molecular function
Evidence codes: IDA direct assay

Genes annotated directly (1):
- Ugp2 (UDP-glucose pyrophosphorylase 2): enables, IDA PMID:4374936; IDA PMID:6331395

Further genes annotated to more specific terms (3):
Hsp90aa1, Hsp90ab1, Mtpap
